# ZFP90 (ZFP90 zinc finger protein)

Organism: Homo sapiens
Source: ChEA3 tissue library, heart
Content: genes co-expressed with the factor in samples of this tissue

Co-expressed genes (300):
SNF8, MOB1A, DNAJC9, TUBGCP3, CROCCP3, FOXN3, MRPS31P4, RP11-611O2.3, GAPDHS, IQCH, RPSAP41, PSCA, PFN1P6, SMURF2P1, UBXN8, ACMSD, RP11-27I1.4, ALG1L2, AC010547.9, DNAAF4, RP11-495P10.10, PPIEL, RP11-55J15.2, PLGLB2, FAM86HP,
FAM91A1, ENO4, ERLEC1P1, RP11-834C11.7, RP11-145E5.5, RPS4XP16, FAM187A, AC007389.1, RAET1G, ZBTB45P1, OR8T1P, MIPEPP3, WEE2, TMED6, FAM91A3P, AC010642.2, RP11-23J9.7, RP11-141C7.5, BMS1P22, DNAAF19, SCAMP1, DEFB109D, RPS21P4, SUGT1P1, RP11-206L10.8,
GOLGA8M, ENPP7P4, ATE1OSP, ADAM21, H2BP1, CH17-478G19.2, RP11-23J9.6, RP11-848P1.9, RP11-274B21.13, RP11-343C2.9, GS1-259H13.13, RP11-50E11.2, RP4-614O4.11, CFAP47, AC018804.6, DMBT1, RP3-465N24.5, OR2A1, RP11-453E17.3, AC108938.5, BMS1P7, GS1-114I9.3, C4BPA, ARMH1, ZBTB32,
DFFBP1, LA16C-60H5.7, RP11-382B18.5, DPYS, GLUD1P2, RP11-369J21.13, CTD-2547E10.6, RP11-403I13.4, UGT2B7, CASP8AP2, ZCCHC18, FBXW10B, KRT13, RBBP4P2, OR2C3, CEP164P1, SPINK7, ULK4P2, RP11-553K23.2, NBEAP3, MKRN3, PFN1P3, AC090958.5, ZNF705A, SEPTIN14P19,
DEFB109B, ANKRD18DP, RP11-885B4.2, OR52H2P, RP1, CH17-13I23.3, NUPR2, UGT1A6, RP11-456N14.6, TEX21P, INHCAP, RP11-343C2.7, CTC-295J13.3, BMS1P4, CCDC196, LMO7DN, OR5BK1P, GNRHR, TCAF2P1, AC000095.12, SRD5A2, CCDC179, STRIP1, TAS2R12P, RP11-119D9.4,
XX-FW81066F1.2, CICP16, TP53TG3, PKD1L3, FAM25BP, KRT6C, IL36RN, KRT4, SUGT1P3, PDE4DIPP4, RAB44, SCEL, RP11-84A14.6, FAM25A, RP11-353N4.5, F11, BMS1P21, TRIM26BP, MT1DP, SAA4, PPP1R2P1, CTD-2313N18.7, HMGB1P35, RP11-346J10.2, TAT,
NT5C1B, UGT2A3, HCG22, AC016582.2, PRSS51, SAA2-SAA4, SCGB1A1, LINC00674, AC138028.1, ZNF512, BPI, RP11-73B2.6, TPTE2P6, RP11-262H14.11, AC009963.3, YTHDF3, CTD-2285G11.1, H3P4, C3orf85, TMEM238L, LYPD8, AC009120.3, HSFY2, ANOS2P, CH17-385C13.2,
AC005779.2, SNX18P26, CCDC192, ULK4P1, PTCHD3P1, ALDH3B2, H3-7, AC144568.4, ULK4P3, KRTAP5-11, PGBD4P3, FAM86FP, CDR1, ATP2C2, PFN1P4, RP11-475I24.9, AGAP10P, RP11-403I13.9, ESRRAP2, PCBP2P1, RP3-511B24.5, SPTLC1P1, TRGV1, IMPA1P1, OR7E126P,
RPL23AP87, RP11-295P9.13, FAM238A, RP11-17M15.2, RNASE3, RP11-157L3.6, EXO5, UGT2B10, RNF186, CYP4A26P, KLRA1P, SRP54-AS1, ZP3RP, PRSS21, KRT6A, HNRNPA1P7, AP005242.1, DRC11L, RP11-848G14.2, GHRL, SPDYE18, OR6U2P, ACSM4, GJA9, FAM187B2P,
DEFB109A, RP11-1036E20.7, GPR79P, OFD1P6Y, LY6D, AP002884.2, AC213203.1, AC018735.1, RP11-204M4.2, PDZK1P1, ERICH6, AC092835.2, PARP4P3, RP11-551L14.8, REG3G, MMP12, FSIP1, HNRNPCP2, TSTD3P, PTP4A1P6, EEF1DP2, DPPA2P4, CYP4F2, SLC25A24P1, RP11-605P22.1,
XXBAC-BPG181B23.6, RASA4DP, NUS1P2, TRGV2, ST3GAL1P1, KRTAP5-2, SFTA3, RPL23AP34, TMEM61, PPP1R42, STPG4, ALX3, LGALS17A, RP11-193F5.4, RP11-795F19.5, FAM231D, RP11-690I21.3, RP13-210D15.4, RP11-6B6.3, CDIPTOSP, RP11-15B24.3, FAM3D, ZNF137P, MGAM2, ANKRD20A11P,
AC130709.1, AQP2, TP53TG3D, SIGLEC22P, RP11-69H7.2, KRT78, BMS1P3, CFAP99, AKR1C8, ZNF883, RP11-113D6.10, AF011889.5, HSD17B6, RP11-131M6.1, KRT8P47, RP11-402G3.5, MEI4, AC131097.4, IGKJ2, RP11-508N22.9, RP11-211N8.3, ACKR5, ZNF705EP, BP-2171C21.2, ACSM5P1
